Set: GOBP_POSITIVE_REGULATION_OF_ADIPOSE_TISSUE_DEVELOPMENT
Species: Homo sapiens
Database: MSigDB 2026.2.Hs, GO biological process
Description: positive regulation of adipose tissue development
Exact source: GO:1904179

Members (14):
CCDC18, GHRL, LPL, NCOA1, NCOA2, NR1H4, NSRP1, PPARG, PRKAA1, SACK1A, SH3PXD2B, SIRT1, SORL1, TRPM4
